Disease: Retinal Dystrophy and Obesity
Species: Rattus norvegicus
Database: Rat Genome Database disease ontology annotations
Identifier: DOID:9009014
Synonyms: RDOB; TUB-RELATED CONDITION; TUB-RELATED DISORDERS
Parent terms: is a fundus dystrophy; is a obesity
Evidence codes: ISO sequence orthology

Genes annotated directly (1):
- Tub (TUB bipartite transcription factor): ISO from OMIM; ISO from ClinVar PMID:25741868
